Organism: Homo sapiens
Source: Harmonizome dataset GO Biological Process Annotations 2023
Set type: biological process
Association: gene-biological process associations from curated gene annotations
Measurement: association by literature curation

Genes (48):
- APC (APC regulator of Wnt signaling pathway)
- ARL2 (ARF like GTPase 2)
- CDH5 (cadherin 5)
- CHAF1B (chromatin assembly factor 1 subunit B)
- CLDN1 (claudin 1)
- CLDN10 (claudin 10)
- CLDN11 (claudin 11)
- CLDN14 (claudin 14)
- CLDN15 (claudin 15)
- CLDN16 (claudin 16)
- CLDN17 (claudin 17)
- CLDN18 (claudin 18)
- CLDN19 (claudin 19)
- CLDN2 (claudin 2)
- CLDN20 (claudin 20)
- CLDN22 (claudin 22)
- CLDN23 (claudin 23)
- CLDN24 (claudin 24)
- CLDN25 (claudin 25)
- CLDN3 (claudin 3)
- CLDN4 (claudin 4)
- CLDN5 (claudin 5)
- CLDN6 (claudin 6)
- CLDN7 (claudin 7)
- CLDN8 (claudin 8)
- CLDN9 (claudin 9)
- DLG1 (discs large MAGUK scaffold protein 1)
- ECT2 (epithelial cell transforming 2)
- ESAM (endothelial cell adhesion molecule)
- FRMPD2 (FERM and PDZ domain containing 2)
- GRHL2 (grainyhead like transcription factor 2)
- LOC100288814
- MARVELD2 (MARVEL domain containing 2)
- MARVELD3 (MARVEL domain containing 3)
- MICALL2 (MICAL like 2)
- OCEL1 (occludin/ELL domain containing 1)
- OCLN (occludin)
- PAK2 (p21 (RAC1) activated kinase 2)
- PARD3 (par-3 family cell polarity regulator)
- PDCD6IP (programmed cell death 6 interacting protein)
- PECAM1 (platelet and endothelial cell adhesion molecule 1)
- POF1B (POF1B actin binding protein)
- RAB13 (RAB13, member RAS oncogene family)
- RAMP2 (receptor activity modifying protein 2)
- SF3B4 (splicing factor 3b subunit 4)
- SLC39A9 (solute carrier family 39 member 9)
- STRN (striatin)
- TBCD (tubulin folding cofactor D)

Gene set: bicellular tight junction assembly
The aggregation, arrangement and bonding together of a set of components to form a tight junction, an occluding cell-cell junction that is composed of a branching network of sealing strands that completely encircles the apical end of each cell in an epithelial sheet. (Gene Ontology, GO_0070830)
Link: http://amigo.geneontology.org/amigo/term/GO_0070830
